Organism: Homo sapiens
Source: Harmonizome dataset CCLE Cell Line Proteomics
Set type: cell line
Association: gene-cell line associations by differential expression of genes across cell lines
Measurement: protein expression by mass spectrometry

Genes (304):
NOMO1, USP30, PMVK, ABCA2, HLA-F, PLEKHG2, RPL22L1, TOR2A, ARPP19, FCRLA, TEFM, UBE2V1, UBE2G1, AUTS2, THAP12, CAMK1, CRTC1, NOL7, NBEAL2, MAPRE2, PPAT, NLRP6, RCAN1, SDSL, CBX2,
RFC3, SMYD5, HPS6, EEF2K, MX2, IP6K1, TP53RK, SEPTIN9, L3MBTL2, LY75, ERBB4, ZMAT2, SPIN2B, ABCC5, SLC29A3, DEFA6, TCEA1, TBC1D9, TOR1A, IGFBP2, EXOC7, C22orf39, WAPL, KRT82, NARS2,
UBE2J2, TPI1, GPATCH4, ARHGAP29, DES, PCDHGC3, GZF1, RIPK4, NAA25, AKR1B15, SNX33, HTATSF1, MBD1, TIA1, UACA, ARL2BP, MEX3C, ROGDI, NDUFA7, MSRB3, FST, RPL35, SF3A1, LY6D, HMGA2,
HLA-A, GOLGA1, POLR2B, THADA, MOSPD2, CCDC82, RPL29, CEP43, RERE, DCAKD, PXMP2, TBC1D8B, QTRT1, CDK5RAP2, UBE2E2, MRPL39, RAC2, GTF2H5, HMGXB4, FYRD1, DCLK1, THOC1, ANGEL1, FABP6, BRAF,
ATG7, CFAP100, TCAF1, MAN1A1, TMCC3, FIGNL1, NIF3L1, ALG6, H2AC21, PSMA5, INF2, USE1, VAV1, EIF4A2, ATRAID, FOXJ3, UCK2, FBXO42, RHOC, HTATIP2, SEPTIN4, LSM14B, EIF2S3, EIF2B4, TTC28,
AHCY, CLDN6, DCAF1, H1-4, CHKB, ZNF410, PLCG2, DUS1L, SMARCD3, UBASH3A, GFRA1, HBG1, CTDSP1, HLA-B, MXRA7, CENPS, TOM1, ATOX1, PMPCB, GALE, ADPRH, SLC25A35, E4F1, NSFL1C, HMCES,
LRPAP1, ATP1B3, XPOT, TBC1D17, PET117, TAX1BP1, TBC1D10B, PCCB, MPHOSPH6, CNPY4, ZKSCAN1, WWC2, OGDH, PNPO, PKP1, UBTD1, GMFB, BZW2, PUM2, RAB7A, HID1, MTMR3, DOP1B, NECAP2, DHX8,
CCDC25, PPP1R2, FDPS, CASP8AP2, SNRPB, DDX42, KLC1, INTS6, TASP1, SEPTIN6, GDPGP1, SNCA, UTP20, MANSC1, C19orf47, USP39, OTUD6B, ABHD6, MYL4, ATG5, SDR39U1, RIN3, LGALS3BP, ALG5, SMARCA5,
FCF1, RDH11, CORO7, NSD2, CCDC137, LEPROT, ARL2, EXO1, DNAJC24, POGLUT1, SPRED2, RBPMS2, ALYREF, POLB, RPS15, NOP2, TMEM63A, RBM41, OSGEP, EHHADH, PALD1, MARS1, TEX30, OGA, CNN1,
CSDE1, GBA1, RNF5, NAXD, SCNM1, RPL24, PRAG1, PRR14, WASH2P, RPS6KB2, RTCA, TRIR, PRKAR2A, EXOSC7, PSMA1, FRMD4A, RBMX2, ZNF444, OGFRL1, IVD, PFKL, KDM3A, LRP6, UNG, ZNF318,
CFL2, MARCKSL1, ALDH1A1, TENM3, CHTF8, MAP4K4, ARHGAP12, BRD2, KRT6A, ASB9, THUMPD2, ACACA, CYB561A3, KCTD5, METTL26, YWHAH, NFKBIA, ANO6, SAP18, TUBA1C, DOCK1, BLTP1, ENPP4, MAD2L1BP, CHAC2,
ESCO1, GPRASP2, COPS4, RAB35, YY1, PAXX, PDE4DIP, GFER, RBBP8, RRP15, GABPA, NUP214, RPL18, ELP6, PSMA8, PPP1R14C, KYAT3, RUBCN, PAN2, DOLK, SYP, VILL, RRP12, PLOD3, FKBP2,
USP48, SNUPN, TXN, NAB2

Set: NCIH292_LUNG
Mucoepidermoid Carcinoma of the Lung cell line (Cancer Cell Line Encyclopedia)
Link: https://depmap.org/portal/cell_line/NCIH292_LUNG
